Relations of Homo sapiens PHGDH in curated interaction databases, through Pathway Commons

PHGDH interacts with AAGAB (IntAct) [PMID 28877994]; AAK1 (IntAct) [PMID 28877994]; AAR2 (BioGRID) [PMID 28515276]; AASDHPPT (IntAct) [PMID 28877994]; ABCC6 (BioGRID) [PMID 29704455]; ABCD3 (BioGRID) [PMID 36147463]; ABLIM1 (IntAct) [PMID 28877994]; ACAA1 (IntAct) [PMID 28877994]; ACADM (BioGRID) [PMID 35271311]; ACAT1 (IntAct) [PMID 28877994]; ACE2 (BioGRID) [PMID 36057605]; ACLY (IntAct) [PMID 28877994]; ACTB (BioGRID) [PMID 32783943, 36147463]; ACTC1 (IntAct) [PMID 28877994]; ACTG1 (IntAct) [PMID 28877994]; ACTL8 (IntAct) [PMID 28877994]; ACTN1 (IntAct) [PMID 28877994]; ACTN4 (IntAct) [PMID 28877994]; ACTR1A (IntAct) [PMID 28877994]; ACTR2 (IntAct) [PMID 28877994]; ACTR3 (IntAct) [PMID 28877994]; ADA (IntAct) [PMID 28877994]; ADD1 (IntAct) [PMID 28877994]; ADD3 (IntAct) [PMID 28877994]; ADH5 (BioGRID) [PMID 26344197].
PHGDH interacts with ADNP (BioGRID) [PMID 22939629]; ADRM1 (IntAct) [PMID 28877994]; AGO2 (IntAct) [PMID 28877994]; AGR2 (BioGRID) [PMID 30575818]; AHCY (IntAct) [PMID 28877994]; AHNAK (IntAct) [PMID 28877994]; AHSA1 (IntAct) [PMID 28877994]; AIFM1 (BioGRID) [PMID 35271311]; AIMP1 (IntAct) [PMID 28877994]; AIMP2 (IntAct/BioGRID) [PMID 28877994, 35546148]; ALB (BioGRID) [PMID 36147463]; ALDH1B1 (BioGRID) [PMID 35271311]; ALDOA (IntAct/BioGRID) [PMID 28877994, 33082514]; ALPG (IntAct) [PMID 28877994]; ALPI (IntAct) [PMID 28877994]; ANLN (BioGRID) [PMID 31586073]; ANO7 (BioGRID) [PMID 32176628]; ANXA2 (IntAct) [PMID 28877994]; ANXA7 (IntAct) [PMID 28877994]; AP1B1 (IntAct) [PMID 28877994]; AP1G1 (IntAct) [PMID 28877994]; AP1M1 (IntAct) [PMID 28877994]; AP1M2 (IntAct) [PMID 28877994]; AP2A1 (IntAct) [PMID 28877994]; AP2A2 (IntAct) [PMID 28877994].
PHGDH interacts with AP2B1 (IntAct) [PMID 28877994]; AP2M1 (IntAct) [PMID 28877994]; APOBEC3F (IntAct) [PMID 28877994]; APOE (IntAct) [PMID 28877994]; APP (IntAct/BioGRID) [PMID 21832049, 30664241]; AR (BioGRID) [PMID 32814769]; ARAF (BioGRID) [PMID 29777862]; ARFGAP1 (IntAct) [PMID 28877994]; ARIH1 (BioGRID) [PMID 33961781]; ARMC5 (BioGRID) [PMID 35687106]; ARPC1A (IntAct) [PMID 28877994]; ARPC1B (IntAct) [PMID 28877994]; ARPC2 (IntAct) [PMID 28877994]; ASH2L (IntAct) [PMID 28877994]; ASNS (BioGRID) [PMID 26344197]; ASS1 (BioGRID) [PMID 26344197]; ASXL1 (BioGRID) [PMID 32683582, 36180891]; ASXL2 (BioGRID) [PMID 36180891]; ASXL3 (BioGRID) [PMID 36180891]; ATF1 (BioGRID) [PMID 25192599]; ATG16L1 (BioGRID) [PMID 30196744, 37689310]; ATP1A1 (IntAct) [PMID 28877994]; ATP1B3 (IntAct) [PMID 28877994]; ATP5F1A (BioGRID) [PMID 35271311, 36147463]; ATP5F1B (BioGRID) [PMID 36147463].
PHGDH interacts with ATP5PF (BioGRID) [PMID 35271311]; ATP6AP1 (IntAct) [PMID 28877994]; ATP6V0A1 (IntAct) [PMID 28877994]; ATP6V0D1 (IntAct) [PMID 28877994]; ATP6V1A (IntAct) [PMID 28877994]; ATP6V1C1 (IntAct) [PMID 28877994]; ATXN2L (IntAct) [PMID 28877994]; ATXN3 (BioGRID) [PMID 30455355]; AURKA (IntAct) [PMID 28877994]; BAG1 (BioGRID) [PMID 34428256]; BAG3 (BioGRID) [PMID 35066290]; BAG5 (IntAct) [PMID 28877994]; BAP1 (BioGRID) [PMID 35446349]; BASP1 (IntAct) [PMID 28877994]; BCL2L1 (BioGRID) [PMID 27684187]; BGLT3 (BioGRID) [PMID 32347575]; BIN1 (IntAct) [PMID 28877994]; BIRC3 (BioGRID) [PMID 30948266]; BMI1 (IntAct/BioGRID) [PMID 24457600, 34316702]; BMP2K (IntAct) [PMID 28877994]; BOD1L1 (IntAct) [PMID 28877994]; BRCA1 (BioGRID) [PMID 26831064]; BRD4 (BioGRID) [PMID 31239290]; BRD7 (BioGRID) [PMID 30940648]; BST2 (IntAct) [PMID 28877994].
PHGDH interacts with BTF3 (BioGRID) [PMID 33644029]; BUB3 (IntAct) [PMID 28877994]; BZW1 (IntAct) [PMID 28877994]; C10orf88 (IntAct) [PMID 28877994]; C1QBP (IntAct/BioGRID) [PMID 28877994, 35271311]; C1orf198 (IntAct) [PMID 28877994]; C1orf35 (IntAct) [PMID 28877994]; CADM1 (IntAct) [PMID 28877994]; CALCOCO1 (IntAct) [PMID 28877994]; CALCOCO2 (IntAct/BioGRID) [PMID 28877994, 33545068]; CALD1 (IntAct) [PMID 28877994]; CALR (IntAct) [PMID 28877994]; CAND1 (IntAct/BioGRID) [PMID 21145461]; CAPRIN1 (IntAct) [PMID 28877994]; CAPZA1 (IntAct) [PMID 28877994]; CAPZA2 (IntAct) [PMID 28877994]; CASK (IntAct/BioGRID) [PMID 28877994, 36147463]; CCAR2 (IntAct) [PMID 28877994]; CCDC25 (BioGRID) [PMID 26344197]; CCDC8 (BioGRID) [PMID 24711643]; CCND1 (BioGRID) [PMID 21654808]; CCNY (IntAct) [PMID 28877994]; CCT3 (IntAct) [PMID 28877994]; CCT5 (IntAct) [PMID 28877994]; CCT6A (IntAct) [PMID 28877994].
PHGDH interacts with CCT8 (IntAct) [PMID 28877994]; CD2AP (IntAct) [PMID 28877994]; CD55 (IntAct) [PMID 28877994]; CDC5L (IntAct/BioGRID) [PMID 20467437]; CDC73 (BioGRID) [PMID 27462432]; CDCA3 (IntAct) [PMID 28877994]; CDH1 (IntAct) [PMID 28877994]; CDK2 (BioGRID) [PMID 21319273]; CDK7 (BioGRID) [PMID 36042349]; CDK9 (BioGRID) [PMID 27684187]; CEBPA (IntAct) [PMID 28877994]; CFL1 (IntAct) [PMID 28877994]; CFTR (IntAct/BioGRID) [PMID 26618866, 31324722, 36012204]; CGN (IntAct) [PMID 28877994]; CHCHD3 (BioGRID) [PMID 32783943]; CHMP2B (IntAct/BioGRID/HPRD) [PMID 16730941]; CHMP4B (IntAct/BioGRID) [PMID 28877994, 31586073]; CHMP4C (BioGRID) [PMID 31586073]; CHORDC1 (IntAct) [PMID 28877994]; CIAO1 (IntAct) [PMID 28877994]; CIAPIN1 (IntAct) [PMID 28877994]; CIT (BioGRID) [PMID 31586073]; CKAP4 (IntAct) [PMID 28877994]; CKB (IntAct) [PMID 28877994]; CLDND1 (IntAct) [PMID 28877994].
PHGDH interacts with CLINT1 (IntAct) [PMID 28877994]; CLN3 (BioGRID) [PMID 23464991]; CLN5 (BioGRID) [PMID 23464991]; CLNS1A (IntAct) [PMID 28877994]; CLTA (IntAct) [PMID 28877994]; CLTB (IntAct) [PMID 28877994]; CLTC (IntAct) [PMID 28877994]; CLU (IntAct) [PMID 28877994]; CMAS (IntAct) [PMID 28877994]; CNN2 (IntAct) [PMID 28877994]; CNN3 (IntAct) [PMID 28877994]; CNP (IntAct) [PMID 28877994]; CNTN4 (IntAct) [PMID 28877994]; COBL (IntAct) [PMID 28877994]; COBLL1 (IntAct) [PMID 28877994]; COLEC10 (HPRD) [PMID 16236267]; COP1 (BioGRID) [PMID 37689310]; COPG1 (IntAct) [PMID 28877994]; COPS3 (IntAct) [PMID 28877994]; COPS4 (IntAct) [PMID 28877994]; CORO1B (IntAct) [PMID 28877994]; CORO1C (IntAct) [PMID 28877994]; COX5A (BioGRID) [PMID 35271311]; CPNE1 (IntAct) [PMID 28877994]; CPSF3 (IntAct) [PMID 28877994].
PHGDH interacts with CRACD (IntAct) [PMID 28877994]; CRKL (IntAct) [PMID 28877994]; CRY2 (BioGRID) [PMID 25756610]; CSNK1A1 (IntAct/BioGRID) [PMID 27684187, 28877994]; CSNK1D (IntAct) [PMID 28877994]; CSNK1G3 (IntAct) [PMID 28877994]; CSNK2A1 (IntAct) [PMID 28877994]; CSTA (BioGRID) [PMID 36147463]; CTBP2 (BioGRID) [PMID 30585266]; CTNNA1 (IntAct) [PMID 28877994]; CTNNB1 (IntAct/BioGRID) [PMID 27684187, 28877994]; CTNND1 (IntAct) [PMID 28877994]; CTSL (BioGRID) [PMID 34709727]; CTTN (IntAct) [PMID 28877994]; CUL2 (IntAct/BioGRID) [PMID 21145461]; CUL3 (IntAct/BioGRID) [PMID 21145461, 35563538]; CUL5 (IntAct/BioGRID) [PMID 21145461]; CUL7 (BioGRID) [PMID 24711643]; CXADR (IntAct) [PMID 28877994]; CXXC1 (IntAct) [PMID 28877994]; DAB2 (IntAct) [PMID 28877994]; DBN1 (IntAct) [PMID 28877994]; DCAF7 (IntAct) [PMID 28877994]; DCD (BioGRID) [PMID 36147463]; DCP1A (IntAct) [PMID 28877994].
PHGDH interacts with DCP1B (IntAct) [PMID 28877994]; DCPS (BioGRID) [PMID 29478914]; DCUN1D3 (IntAct) [PMID 28877994]; DDI2 (BioGRID) [PMID 27114451]; DDRGK1 (BioGRID) [PMID 32807901]; DDX1 (IntAct) [PMID 28877994]; DDX17 (IntAct) [PMID 28877994]; DDX20 (IntAct) [PMID 28877994]; DDX21 (IntAct) [PMID 28877994]; DDX39B (BioGRID) [PMID 27684187]; DDX3X (IntAct) [PMID 28877994]; DDX41 (IntAct) [PMID 28877994]; DDX42 (IntAct) [PMID 28877994]; DDX5 (IntAct) [PMID 28877994]; DDX6 (IntAct) [PMID 28877994]; DENND1A (IntAct) [PMID 28877994]; DHCR7 (IntAct) [PMID 28877994]; DHPS (IntAct) [PMID 28877994]; DHX15 (IntAct) [PMID 28877994]; DICER1 (IntAct) [PMID 28877994]; DLD (BioGRID) [PMID 35271311]; DLG1 (IntAct) [PMID 28877994]; DLST (IntAct) [PMID 28877994]; DNAJA1 (IntAct) [PMID 28877994]; DNAJA2 (IntAct) [PMID 28877994].
PHGDH interacts with DNAJA3 (IntAct) [PMID 28877994]; DNAJB1 (IntAct) [PMID 28877994]; DNAJB11 (IntAct) [PMID 28877994]; DNAJB12 (IntAct) [PMID 28877994]; DNAJB2 (IntAct) [PMID 28877994]; DNMBP (IntAct) [PMID 28877994]; DPP4 (IntAct) [PMID 28877994]; DRG1 (IntAct) [PMID 28877994]; DSG2 (IntAct) [PMID 28877994]; DSP (IntAct) [PMID 28877994]; DUX4L9 (BioGRID) [PMID 26816005]; ECT2 (BioGRID) [PMID 22990118, 31586073]; EDC3 (IntAct) [PMID 28877994]; EDC4 (IntAct) [PMID 28877994]; EEF1A1 (IntAct/BioGRID) [PMID 22939629, 28877994, 36147463]; EEF1D (IntAct) [PMID 28877994]; EEF1G (IntAct) [PMID 28877994]; EEF2 (IntAct) [PMID 28877994]; EFTUD2 (BioGRID) [PMID 28515276]; EGFR (BioGRID) [PMID 23956138]; EGLN3 (BioGRID) [PMID 26972000]; EHD1 (IntAct) [PMID 28877994]; EIF2S1 (IntAct) [PMID 28877994]; EIF3A (IntAct) [PMID 28877994]; EIF3B (IntAct) [PMID 28877994].
PHGDH interacts with EIF3D (IntAct) [PMID 28877994]; EIF3G (IntAct) [PMID 28877994]; EIF3H (IntAct) [PMID 28877994]; EIF3I (IntAct) [PMID 28877994]; EIF3J (IntAct) [PMID 28877994]; EIF3M (IntAct) [PMID 28877994]; EIF4A1 (IntAct) [PMID 28877994]; EIF4A3 (IntAct) [PMID 28877994]; EIF4B (IntAct) [PMID 28877994]; EIF4ENIF1 (IntAct) [PMID 28877994]; ELAVL1 (IntAct) [PMID 28877994]; EMD (IntAct) [PMID 28877994]; EML4 (IntAct) [PMID 28877994]; EMP2 (IntAct) [PMID 28877994]; EP300 (BioGRID) [PMID 30110629, 33742100]; EPB41L1 (IntAct) [PMID 28877994]; EPB41L2 (IntAct) [PMID 28877994]; EPB41L5 (IntAct) [PMID 28877994]; EPCAM (IntAct) [PMID 28877994]; EPN1 (IntAct/BioGRID) [PMID 25036637, 28877994, 33961781, 35271311]; EPN3 (IntAct/BioGRID) [PMID 26186194, 28514442, 28877994, 33961781]; EPRS1 (IntAct) [PMID 28877994]; EPS15 (IntAct) [PMID 28877994]; EPS15L1 (IntAct) [PMID 28877994]; EPS8L2 (IntAct) [PMID 28877994].
PHGDH interacts with EPSTI1 (IntAct) [PMID 28877994]; ERAL1 (IntAct) [PMID 28877994]; ERLIN1 (IntAct) [PMID 28877994]; ERLIN2 (IntAct) [PMID 28877994]; ERP44 (IntAct) [PMID 28877994]; ESR1 (IntAct/BioGRID) [PMID 25604459, 31527615]; ETFA (BioGRID) [PMID 36147463]; ETFB (BioGRID) [PMID 35271311]; EXOSC7 (IntAct) [PMID 28877994]; EXOSC8 (IntAct) [PMID 28877994]; EZH2 (BioGRID) [PMID 24457600, 36517590]; EZR (IntAct) [PMID 28877994]; FAF1 (BioGRID) [PMID 28443643]; FAM221A (IntAct) [PMID 28877994]; FARP1 (IntAct) [PMID 28877994]; FASN (IntAct) [PMID 28877994]; FBXO22 (IntAct) [PMID 28877994]; FBXO25 (BioGRID) [PMID 20473970]; FBXO6 (BioGRID) [PMID 22268729]; FBXO7 (BioGRID) [PMID 27503909]; FBXW7 (BioGRID) [PMID 33658012]; FCHO2 (IntAct) [PMID 28877994]; FDFT1 (IntAct) [PMID 28877994]; FGFR1 (BioGRID) [PMID 18022941]; FH (IntAct) [PMID 28877994].
PHGDH interacts with FLII (IntAct) [PMID 28877994]; FLNA (IntAct) [PMID 28877994]; FLOT1 (IntAct) [PMID 28877994]; FLOT2 (IntAct) [PMID 28877994]; FMNL2 (IntAct) [PMID 28877994]; FMR1 (IntAct) [PMID 28877994]; FN1 (IntAct/BioGRID) [PMID 19738201]; FN3K (IntAct) [PMID 28877994]; FNDC3A (BioGRID) [PMID 32963011]; FOLR1 (IntAct/BioGRID) [PMID 28877994, 34185411]; FUS (IntAct/BioGRID) [PMID 25192599, 28877994]; FXR1 (IntAct) [PMID 28877994]; G3BP1 (IntAct) [PMID 28877994]; G3BP2 (IntAct) [PMID 28877994]; GABARAPL1 (IntAct) [PMID 20562859]; GABARAPL2 (IntAct) [PMID 20562859]; GAK (IntAct/BioGRID) [PMID 26496610, 28877994]; GALNT11 (BioGRID) [PMID 33961781]; GANAB (IntAct) [PMID 28877994]; GAPDH (IntAct) [PMID 28877994]; GDI2 (IntAct) [PMID 28877994]; GDPGP1 (BioGRID) [PMID 26344197]; GEMIN2 (IntAct) [PMID 28877994]; GEMIN4 (IntAct) [PMID 28877994]; GEMIN5 (IntAct) [PMID 28877994].
PHGDH interacts with GEMIN8 (IntAct) [PMID 28877994]; GGH (IntAct) [PMID 28877994]; GIPC1 (IntAct) [PMID 28877994]; GJA1 (IntAct) [PMID 28877994]; GLDC (IntAct) [PMID 28877994]; GLG1 (IntAct) [PMID 28877994]; GLRX3 (IntAct) [PMID 28877994]; GNA11 (IntAct) [PMID 28877994]; GNA13 (IntAct) [PMID 28877994]; GNAI2 (IntAct) [PMID 28877994]; GNAI3 (IntAct) [PMID 28877994]; GNAQ (IntAct) [PMID 28877994]; GNAS (IntAct) [PMID 28877994]; GNB1 (IntAct) [PMID 28877994]; GNB2 (IntAct/BioGRID) [PMID 28877994, 37689310]; GNPDA1 (IntAct) [PMID 28877994]; GOT1 (BioGRID) [PMID 26344197]; GPC1 (IntAct) [PMID 28877994]; GPC3 (IntAct) [PMID 28877994]; GPD1L (BioGRID) [PMID 26344197]; GPRC5A (IntAct) [PMID 28877994]; GPRC5C (IntAct) [PMID 28877994]; GRB2 (IntAct) [PMID 12577067]; GRK4 (BioGRID) [PMID 36147463]; GRWD1 (BioGRID) [PMID 29991511].
PHGDH interacts with GSK3B (BioGRID) [PMID 30711629]; GSN (IntAct) [PMID 28877994]; GTF2I (IntAct) [PMID 28877994]; GTF3C1 (BioGRID) [PMID 22939629]; GTSE1 (IntAct/BioGRID) [PMID 26496610]; GULP1 (IntAct) [PMID 28877994]; H1-2 (IntAct) [PMID 28877994]; H1-3 (BioGRID) [PMID 36147463]; H1-5 (IntAct) [PMID 28877994]; H2AX (BioGRID) [PMID 36147463]; H2BC12 (BioGRID) [PMID 36147463]; H4C1 (BioGRID) [PMID 36147463]; H4C11 (BioGRID) [PMID 36147463]; H4C12 (BioGRID) [PMID 36147463]; H4C13 (BioGRID) [PMID 36147463]; H4C14 (BioGRID) [PMID 36147463]; H4C15 (BioGRID) [PMID 36147463]; H4C16 (BioGRID) [PMID 36147463]; H4C2 (BioGRID) [PMID 36147463]; H4C3 (BioGRID) [PMID 36147463]; H4C4 (BioGRID) [PMID 36147463]; H4C5 (BioGRID) [PMID 36147463]; H4C6 (BioGRID) [PMID 36147463]; H4C8 (BioGRID) [PMID 36147463]; H4C9 (BioGRID) [PMID 36147463].
PHGDH interacts with HADHA (IntAct) [PMID 28877994]; HADHB (IntAct) [PMID 28877994]; HAPSTR1 (BioGRID) [PMID 35776542]; HCFC1 (IntAct) [PMID 28877994]; HDAC5 (BioGRID) [PMID 21081666]; HDAC6 (BioGRID) [PMID 26643866, 35676659]; HDLBP (IntAct/BioGRID) [PMID 28877994, 36244648]; HELZ (IntAct) [PMID 28877994]; HEXIM1 (BioGRID) [PMID 29845934]; HIP1 (IntAct) [PMID 28877994]; HLA-A (IntAct) [PMID 28877994]; HNRNPA0 (IntAct) [PMID 28877994]; HNRNPA1 (IntAct/BioGRID) [PMID 26344197, 28877994]; HNRNPA2B1 (IntAct) [PMID 28877994]; HNRNPA3 (IntAct) [PMID 28877994]; HNRNPAB (IntAct) [PMID 28877994]; HNRNPC (IntAct/BioGRID) [PMID 28877994, 36147463]; HNRNPD (IntAct) [PMID 28877994]; HNRNPDL (IntAct) [PMID 28877994]; HNRNPF (IntAct) [PMID 28877994]; HNRNPH3 (IntAct) [PMID 28877994]; HNRNPK (IntAct) [PMID 28877994]; HNRNPL (IntAct) [PMID 28877994]; HNRNPM (IntAct) [PMID 28877994]; HSD17B4 (IntAct) [PMID 28877994].
PHGDH interacts with HSDL2 (IntAct) [PMID 28877994]; HSP90AA1 (IntAct) [PMID 28877994]; HSP90AB1 (IntAct) [PMID 28877994]; HSP90B1 (IntAct) [PMID 28877994]; HSPA1A (IntAct/BioGRID) [PMID 28877994, 32687490]; HSPA1B (IntAct/BioGRID) [PMID 28877994, 32687490]; HSPA5 (IntAct/BioGRID) [PMID 28877994, 36042349]; HSPA7 (BioGRID) [PMID 32687490]; HSPA8 (IntAct/BioGRID) [PMID 27684187, 28877994, 32687490, 32783943]; HSPA9 (IntAct/BioGRID) [PMID 28877994, 36147463]; HSPBP1 (IntAct) [PMID 28877994]; HSPD1 (IntAct/BioGRID) [PMID 28877994, 35271311]; HSPE1 (BioGRID) [PMID 26344197]; HSPH1 (IntAct) [PMID 28877994]; HUWE1 (BioGRID) [PMID 25147182]; HYCC1 (IntAct) [PMID 28877994]; IARS1 (IntAct) [PMID 28877994]; IDH1 (IntAct) [PMID 28877994]; IGF2BP1 (IntAct) [PMID 28877994]; IGF2BP2 (IntAct) [PMID 28877994]; IGF2BP3 (IntAct/BioGRID) [PMID 28877994, 35031058]; IGKV2D-40 (BioGRID) [PMID 36147463]; IK (BioGRID) [PMID 22939629]; ILF2 (IntAct) [PMID 28877994]; ILF3 (BioGRID) [PMID 31772275].
PHGDH interacts with INPP5A (IntAct) [PMID 28877994]; IQGAP1 (IntAct) [PMID 28877994]; ISG15 (BioGRID) [PMID 16009940]; ITM2B (IntAct) [PMID 28877994]; ITSN1 (IntAct/BioGRID) [PMID 25036637]; JOSD2 (BioGRID) [PMID 33082514]; JUN (IntAct) [PMID 25609649]; JUP (IntAct/BioGRID) [PMID 27684187, 28877994]; KAT6A (BioGRID) [PMID 36180891]; KBTBD4 (BioGRID) [PMID 33417871]; KCTD15 (BioGRID) [PMID 29665387]; KCTD3 (IntAct) [PMID 28877994]; KDM6A (BioGRID) [PMID 35788583]; KHDRBS1 (IntAct) [PMID 28877994]; KHSRP (IntAct) [PMID 28877994]; KIF14 (BioGRID) [PMID 31586073]; KIF20A (IntAct/BioGRID) [PMID 26496610, 31586073]; KIF23 (BioGRID) [PMID 31586073]; KIF5B (IntAct) [PMID 28877994]; KIN (IntAct) [PMID 28877994]; KPNA1 (IntAct) [PMID 28877994]; KPNA3 (IntAct) [PMID 28877994]; KPNA5 (IntAct) [PMID 25158218]; KPNB1 (IntAct) [PMID 28877994]; KRAS (BioGRID) [PMID 27684187].
PHGDH interacts with KRT1 (BioGRID) [PMID 36147463]; KRT10 (BioGRID) [PMID 36147463]; KRT14 (BioGRID) [PMID 36147463]; KRT16 (BioGRID) [PMID 36147463]; KRT17 (BioGRID) [PMID 36147463]; KRT18 (BioGRID) [PMID 36147463]; KRT2 (BioGRID) [PMID 36147463]; KRT5 (BioGRID) [PMID 36147463]; KRT6A (BioGRID) [PMID 36147463]; KRT6B (BioGRID) [PMID 36147463]; KRT9 (BioGRID) [PMID 36147463]; L1TD1 (IntAct) [PMID 25702638]; LACTB (IntAct) [PMID 28877994]; LAD1 (IntAct) [PMID 28877994]; LARP1 (IntAct) [PMID 28877994]; LARP7 (BioGRID) [PMID 26725010]; LASP1 (IntAct) [PMID 28877994]; LDHA (IntAct) [PMID 28877994]; LDHB (IntAct/BioGRID) [PMID 26344197, 28877994]; LETM1 (BioGRID) [PMID 35271311]; LGALS8 (IntAct) [PMID 28877994]; LGALS9 (BioGRID) [PMID 31995728]; LIMA1 (IntAct) [PMID 28877994]; LIMCH1 (IntAct) [PMID 28877994]; LINC01554 (BioGRID) [PMID 30809309].
PHGDH interacts with LMBR1L (BioGRID) [PMID 31073040]; LMNA (IntAct) [PMID 28877994]; LMNB1 (IntAct) [PMID 28877994]; LMO7 (IntAct) [PMID 28877994]; LOXL2 (BioGRID) [PMID 31409639]; LRPAP1 (IntAct) [PMID 28877994]; LRPPRC (IntAct) [PMID 28877994]; LRRC59 (IntAct) [PMID 28877994]; LRRK2 (IntAct) [PMID 31046837]; LSM11 (IntAct) [PMID 28877994]; LSM14A (IntAct) [PMID 28877994]; LUZP1 (IntAct) [PMID 28877994]; MAD2L2 (BioGRID) [PMID 30154076]; MALSU1 (IntAct) [PMID 28877994]; MAP1B (BioGRID) [PMID 35777956]; MAP1LC3A (IntAct) [PMID 20562859]; MAP1LC3B (IntAct) [PMID 20562859]; MAP3K3 (IntAct) [PMID 14743216]; MAP4 (IntAct) [PMID 28877994]; MAP7D2 (IntAct) [PMID 28877994]; MAPK1 (IntAct) [PMID 28877994]; MAPK13 (IntAct) [PMID 19135240]; MAPK14 (IntAct) [PMID 28877994]; MAPK6 (IntAct/BioGRID) [PMID 21900206]; MAPT (IntAct) [PMID 26269332, 35063084].
PHGDH interacts with MARCKS (IntAct) [PMID 28877994]; MARCKSL1 (IntAct) [PMID 28877994]; MATR3 (IntAct) [PMID 28877994]; MBD6 (BioGRID) [PMID 36180891]; MCM2 (BioGRID) [PMID 25963833]; MCM3 (IntAct) [PMID 28877994]; MCM5 (IntAct/BioGRID) [PMID 28877994, 36147463]; MCU (BioGRID) [PMID 33961781]; MDC1 (BioGRID) [PMID 22990118]; MDH1 (IntAct) [PMID 28877994]; MDH2 (IntAct/BioGRID) [PMID 28877994, 35271311]; MECOM (BioGRID) [PMID 30462309]; MED4 (IntAct) [PMID 28877994]; MEPCE (BioGRID) [PMID 17643375, 29845934]; METTL3 (IntAct/BioGRID) [PMID 29507755]; MFGE8 (IntAct) [PMID 28877994]; MICALL1 (IntAct) [PMID 28877994]; MISP (IntAct) [PMID 28877994]; MOB3C (BioGRID) [PMID 37536630]; MOCOS (IntAct) [PMID 28877994]; MORF4L1 (IntAct/BioGRID) [PMID 24981860]; MOV10 (IntAct) [PMID 28877994]; MPRIP (IntAct) [PMID 28877994]; MS4A4A (IntAct/BioGRID) [PMID 30833792]; MSI2 (IntAct) [PMID 28877994].
PHGDH interacts with MTHFD1 (BioGRID) [PMID 26344197]; MTHFD2 (BioGRID) [PMID 35271311]; MTUS1 (IntAct) [PMID 28877994]; MTUS2 (IntAct) [PMID 28877994]; MVP (IntAct) [PMID 28877994]; MYADM (BioGRID) [PMID 33961781]; MYC (BioGRID) [PMID 29467282, 35013218, 36424410]; MYCN (BioGRID) [PMID 35013218]; MYH16 (BioGRID) [PMID 36147463]; MYH9 (IntAct) [PMID 28877994]; MYL12B (IntAct) [PMID 28877994]; MYL6 (IntAct/BioGRID) [PMID 26344197, 28877994]; MYO18A (IntAct) [PMID 28877994]; MYO1B (IntAct) [PMID 28877994]; MYO1D (IntAct) [PMID 28877994]; MYO6 (IntAct) [PMID 28877994]; MYOF (IntAct) [PMID 28877994]; NAA40 (BioGRID) [PMID 33916271]; NACA (IntAct) [PMID 28877994]; NAGK (IntAct) [PMID 28877994]; NANS (BioGRID) [PMID 35271311]; NAP1L1 (IntAct) [PMID 28877994]; NAPA (IntAct) [PMID 28877994]; NAPG (IntAct) [PMID 28877994]; NBR1 (BioGRID) [PMID 33545068].
PHGDH interacts with NCBP1 (IntAct) [PMID 28877994]; NCL (IntAct) [PMID 28877994]; NCSTN (BioGRID) [PMID 22939629]; NDE1 (IntAct) [PMID 28877994]; NDN (BioGRID) [PMID 32529326]; NDUFAF2 (BioGRID) [PMID 35271311]; NDUFB3 (BioGRID) [PMID 35271311]; NDUFS2 (IntAct) [PMID 28877994]; NECAP1 (IntAct/BioGRID) [PMID 26344197, 28877994]; NFATC1 (BioGRID) [PMID 27637333]; NFX1 (BioGRID) [PMID 31059266]; NHERF2 (IntAct) [PMID 28877994]; NHLRC2 (BioGRID) [PMID 31594818]; NOL10 (BioGRID) [PMID 36147463]; NPM1 (IntAct) [PMID 28877994]; NR3C1 (BioGRID) [PMID 35124280]; NR4A1 (BioGRID) [PMID 33087562]; NSF (IntAct) [PMID 28877994]; NTRK1 (BioGRID) [PMID 25921289]; NUDC (IntAct) [PMID 28877994]; NUDT9 (BioGRID) [PMID 26344197]; NUFIP2 (IntAct) [PMID 28877994]; NUMB (IntAct) [PMID 28877994]; NUP35 (BioGRID) [PMID 32344865]; NWD1 (IntAct) [PMID 28877994].
PHGDH interacts with OAS1 (IntAct) [PMID 28877994]; OAT (IntAct/BioGRID) [PMID 28877994, 35271311]; OBSL1 (BioGRID) [PMID 24711643]; OCLN (IntAct) [PMID 28877994]; OCRL (IntAct) [PMID 25107275, 28877994]; OGT (IntAct/BioGRID) [PMID 28877994, 32994395]; OLA1 (IntAct) [PMID 28877994]; OSBPL8 (IntAct) [PMID 28877994]; OTUB1 (IntAct/BioGRID) [PMID 26752685]; P4HB (IntAct) [PMID 28877994]; PA2G4 (IntAct) [PMID 28877994]; PABPC1 (IntAct/BioGRID) [PMID 26344197, 28877994]; PABPC4 (BioGRID) [PMID 26344197]; PACSIN2 (IntAct) [PMID 28877994]; PAGE4 (BioGRID) [PMID 32698014]; PAICS (IntAct) [PMID 28877994]; PALM (IntAct) [PMID 28877994]; PALM2AKAP2 (IntAct) [PMID 28877994]; PALM3 (IntAct) [PMID 28877994]; PALS1 (IntAct) [PMID 28877994]; PARP1 (BioGRID) [PMID 35013556]; PATL1 (IntAct) [PMID 28877994]; PAWR (IntAct) [PMID 28877994]; PBXIP1 (IntAct) [PMID 28877994]; PCBP1 (IntAct) [PMID 28877994].
PHGDH interacts with PCBP2 (IntAct/BioGRID) [PMID 28877994, 36147463]; PCNA (IntAct) [PMID 28877994]; PCYT1A (IntAct) [PMID 28877994]; PDHA1 (IntAct) [PMID 28877994]; PDHB (BioGRID) [PMID 35271311]; PDLIM1 (IntAct) [PMID 28877994]; PDLIM2 (IntAct) [PMID 28877994]; PFKM (BioGRID) [PMID 33082514]; PGAM1 (BioGRID) [PMID 26344197]; PGD (IntAct) [PMID 28877994]; PGK1 (IntAct) [PMID 28877994]; PHB1 (BioGRID) [PMID 27025967]; PHB2 (IntAct/BioGRID) [PMID 28877994, 35271311]; PIAS4 (BioGRID) [PMID 21988832]; PICALM (IntAct) [PMID 28877994]; PIH1D1 (BioGRID) [PMID 28515276]; PIK3C2A (IntAct) [PMID 28877994]; PJA1 (BioGRID) [PMID 21461837]; PLBD1 (IntAct) [PMID 28877994]; PLEKHA4 (BioGRID) [PMID 31091453]; PLEKHA7 (IntAct) [PMID 28877994]; PLEKHG3 (IntAct) [PMID 28877994]; PLIN3 (IntAct/BioGRID) [PMID 26344197, 28877994]; PLPBP (BioGRID) [PMID 26344197]; PLS1 (IntAct) [PMID 28877994].
PHGDH interacts with PLS3 (IntAct) [PMID 28877994]; PM20D1 (BioGRID) [PMID 36147463]; PNN (IntAct) [PMID 28877994]; POLDIP2 (IntAct) [PMID 28877994]; PON2 (IntAct) [PMID 28877994]; POTEE (IntAct) [PMID 28877994]; PPA1 (IntAct) [PMID 28877994]; PPL (IntAct) [PMID 28877994]; PPME1 (IntAct) [PMID 28877994]; PPP1CA (IntAct) [PMID 25593058, 28877994]; PPP1CB (IntAct) [PMID 28877994]; PPP1R12A (IntAct) [PMID 28877994]; PPP1R9B (IntAct) [PMID 28877994]; PPP2CB (IntAct) [PMID 28877994]; PPP2R1A (IntAct) [PMID 28877994]; PPP2R5A (BioGRID) [PMID 36147463]; PPP2R5D (BioGRID) [PMID 36147463]; PRKACA (IntAct) [PMID 28877994]; PRKAG1 (IntAct) [PMID 28877994]; PRKDC (BioGRID) [PMID 22939629]; PRKN (BioGRID) [PMID 32478681, 32929329, 35256949, 35509820]; PRMT1 (IntAct/BioGRID) [PMID 28877994, 34728620]; PRMT5 (IntAct) [PMID 28877994]; PROCR (IntAct) [PMID 28877994]; PRPF8 (BioGRID) [PMID 28515276].
PHGDH interacts with PRPSAP2 (IntAct) [PMID 28877994]; PRSS8 (IntAct) [PMID 28877994]; PSAT1 (BioGRID) [PMID 26344197]; PSMC5 (IntAct) [PMID 28877994]; PSMC6 (IntAct) [PMID 28877994]; PSMD10 (BioGRID) [PMID 36147463]; PSMD11 (IntAct) [PMID 28877994]; PSMD13 (IntAct) [PMID 28877994]; PSMD6 (IntAct) [PMID 28877994]; PSMD7 (IntAct) [PMID 28877994]; PSPH (BioGRID) [PMID 26344197]; PTBP1 (IntAct) [PMID 28877994]; PTPRD (BioGRID) [PMID 36147463]; PURA (IntAct) [PMID 28877994]; QARS1 (IntAct) [PMID 28877994]; QPRT (IntAct) [PMID 28877994]; RAD18 (BioGRID) [PMID 27377895]; RAD23A (BioGRID) [PMID 26344197]; RAD23B (BioGRID) [PMID 26344197]; RAE1 (IntAct) [PMID 28877994]; RAF1 (BioGRID) [PMID 36244648]; RAI14 (IntAct) [PMID 28877994]; RALBP1 (IntAct) [PMID 28877994]; RALY (IntAct) [PMID 28877994]; RARS1 (IntAct) [PMID 28877994].
PHGDH interacts with RBBP5 (IntAct) [PMID 28877994]; RBM39 (BioGRID) [PMID 28302793]; RBM4 (IntAct) [PMID 28877994]; RBMX (BioGRID) [PMID 36147463]; RBX1 (BioGRID) [PMID 30349055]; RC3H1 (BioGRID) [PMID 26170170]; RCN1 (IntAct) [PMID 28877994]; RDX (IntAct) [PMID 28877994]; RECQL4 (BioGRID) [PMID 29229926]; REPS1 (IntAct) [PMID 28877994]; RFC4 (IntAct) [PMID 28877994]; RHOB (IntAct) [PMID 19637314]; RIN3 (IntAct/BioGRID) [PMID 32552912]; RIOK1 (BioGRID) [PMID 21081503]; RNF113A (BioGRID) [PMID 35819319]; RNF114 (BioGRID) [PMID 35788583]; RNF2 (BioGRID) [PMID 24457600]; RNF5 (BioGRID) [PMID 32783943]; RNH1 (IntAct) [PMID 28877994]; ROM1 (IntAct/BioGRID) [PMID 25036637]; RP2 (IntAct) [PMID 28877994]; RPAP3 (IntAct/BioGRID) [PMID 25036637]; RPL4 (IntAct) [PMID 28877994]; RPL5 (IntAct) [PMID 28877994]; RPL6 (IntAct) [PMID 28877994].
PHGDH interacts with RPLP0 (IntAct) [PMID 28877994]; RPN1 (IntAct) [PMID 28877994]; RPRD1B (IntAct) [PMID 28877994]; RPS27A (BioGRID) [PMID 22939629]; RPS6KB2 (BioGRID) [PMID 25324306]; RPSA (IntAct) [PMID 28877994]; RPTOR (BioGRID) [PMID 25940091]; RRBP1 (IntAct) [PMID 28877994]; RSPRY1 (IntAct) [PMID 28877994]; RTF2 (IntAct) [PMID 28877994]; RUFY1 (BioGRID) [PMID 36282215]; S100A6 (BioGRID) [PMID 33961781]; SAFB (IntAct) [PMID 28877994]; SAP18 (BioGRID) [PMID 22939629]; SDC4 (IntAct) [PMID 28877994]; SEC13 (IntAct) [PMID 28877994]; SEC23A (IntAct) [PMID 28877994]; SEC23B (IntAct) [PMID 28877994]; SEC24C (IntAct) [PMID 28877994]; SEH1L (IntAct) [PMID 28877994]; SEMA7A (IntAct) [PMID 28877994]; SEPHS1 (IntAct) [PMID 28877994]; SEPTIN2 (IntAct) [PMID 28877994]; SEPTIN7 (IntAct) [PMID 28877994]; SERPINB1 (IntAct) [PMID 28877994].
PHGDH interacts with SERPINB12 (BioGRID) [PMID 36147463]; SERPINH1 (IntAct) [PMID 28877994]; SET (IntAct) [PMID 28877994]; SETD1A (IntAct) [PMID 28877994]; SF1 (IntAct) [PMID 28877994]; SFPQ (IntAct) [PMID 28877994]; SGF29 (IntAct) [PMID 28877994]; SGTA (IntAct) [PMID 28877994]; SH3GL1 (IntAct) [PMID 28877994]; SH3KBP1 (IntAct) [PMID 28877994]; SHKBP1 (IntAct) [PMID 28877994]; SIPA1L3 (IntAct) [PMID 28877994]; SIRT2 (BioGRID) [PMID 32783943]; SLBP (IntAct) [PMID 28877994]; SLC16A11 (IntAct) [PMID 28666119]; SLC25A6 (BioGRID) [PMID 35271311]; SLC2A1 (IntAct) [PMID 28877994]; SLC2A3 (IntAct) [PMID 28877994]; SLC31A1 (BioGRID) [PMID 33961781]; SLC33A1 (IntAct/BioGRID) [PMID 26496610]; SLC3A2 (IntAct) [PMID 28877994]; SLC7A11 (BioGRID) [PMID 36147463]; SMAP1 (BioGRID) [PMID 35831314]; SMARCA5 (BioGRID) [PMID 22939629]; SMN1 (IntAct) [PMID 28877994].
PHGDH interacts with SMN2 (IntAct) [PMID 28877994]; SMPDL3B (IntAct) [PMID 28877994]; SMTN (IntAct) [PMID 28877994]; SMU1 (BioGRID) [PMID 22939629, 37689310]; SNAI1 (BioGRID) [PMID 29331416]; SNCA (BioGRID) [PMID 36147463]; SNRNP70 (IntAct) [PMID 28877994]; SNW1 (IntAct/BioGRID) [PMID 20467437, 28877994]; SNX9 (IntAct) [PMID 28877994]; SON (BioGRID) [PMID 22939629]; SORBS1 (IntAct) [PMID 28877994]; SORBS2 (IntAct) [PMID 28877994]; SORBS3 (IntAct) [PMID 28877994]; SORD (IntAct) [PMID 28877994]; SOX2 (BioGRID) [PMID 34732716]; SPDL1 (BioGRID) [PMID 30258100]; SPECC1 (IntAct) [PMID 28877994]; SPECC1L (IntAct) [PMID 28877994]; SPINT1 (IntAct) [PMID 28877994]; SPRTN (BioGRID) [PMID 33567341]; SPTAN1 (IntAct) [PMID 28877994]; SPTBN1 (IntAct) [PMID 28877994]; SQOR (BioGRID) [PMID 36147463]; SQSTM1 (IntAct/BioGRID) [PMID 28877994, 33545068]; SRC (IntAct) [PMID 28877994].
PHGDH interacts with SRRM2 (IntAct) [PMID 28877994]; SRRT (IntAct) [PMID 28877994]; SRSF1 (BioGRID) [PMID 22939629]; SRSF10 (BioGRID) [PMID 22939629]; SRSF11 (BioGRID) [PMID 22939629]; SRSF5 (BioGRID) [PMID 22939629]; SSB (IntAct) [PMID 28877994]; SSR1 (IntAct) [PMID 28877994]; SSRP1 (BioGRID) [PMID 22939629]; STARD10 (IntAct) [PMID 28877994]; STAT1 (BioGRID) [PMID 22939629]; STAU1 (BioGRID) [PMID 30948266]; STIP1 (BioGRID) [PMID 26344197, 33239621]; STK4 (IntAct) [PMID 23386615]; STOML2 (IntAct) [PMID 28877994]; STON2 (IntAct) [PMID 28877994]; STRAP (IntAct) [PMID 28877994]; STUB1 (IntAct) [PMID 28877994]; STX3 (IntAct) [PMID 28877994]; SUGP1 (IntAct) [PMID 28877994]; SUGT1 (IntAct) [PMID 28877994]; SURF4 (BioGRID) [PMID 22939629]; SUZ12 (BioGRID) [PMID 24457600]; SYNCRIP (IntAct) [PMID 28877994]; SYNJ1 (IntAct) [PMID 28877994].
PHGDH interacts with SYNPO (IntAct) [PMID 28877994]; TALDO1 (IntAct) [PMID 28877994]; TARDBP (IntAct/BioGRID) [PMID 20020773, 28877994]; TBC1D2 (IntAct) [PMID 28877994]; TBC1D4 (IntAct) [PMID 28877994]; TBL1XR1 (IntAct) [PMID 28877994]; TBL2 (IntAct) [PMID 28877994]; TCEA1 (IntAct) [PMID 28877994]; TCERG1 (BioGRID) [PMID 22939629]; TCOF1 (IntAct) [PMID 28877994]; TFCP2 (BioGRID) [PMID 31501420]; TFG (IntAct) [PMID 28877994]; TFRC (IntAct) [PMID 28877994]; THG1L (IntAct) [PMID 28877994]; THOC6 (IntAct) [PMID 28877994]; THRAP3 (BioGRID) [PMID 22939629]; TIMM44 (BioGRID) [PMID 35271311]; TIMM50 (IntAct) [PMID 28877994]; TJP1 (IntAct) [PMID 28877994]; TJP2 (IntAct) [PMID 28877994]; TJP3 (IntAct) [PMID 28877994]; TMEM41B (BioGRID) [PMID 30352685]; TMEM43 (IntAct) [PMID 28877994]; TMOD1 (IntAct) [PMID 28877994]; TMOD3 (IntAct) [PMID 28877994].
PHGDH interacts with TMPO (IntAct/BioGRID) [PMID 28877994, 28902428]; TNFRSF1B (IntAct) [PMID 14743216]; TNKS1BP1 (IntAct) [PMID 28877994]; TNRC6A (IntAct) [PMID 28877994]; TNRC6B (IntAct) [PMID 28877994]; TOM1 (IntAct) [PMID 28877994]; TOMM40 (IntAct) [PMID 28877994]; TOP3B (BioGRID) [PMID 34709727]; TPM1 (IntAct) [PMID 28877994]; TRA2A (BioGRID) [PMID 22939629]; TRAF3IP1 (IntAct/BioGRID) [PMID 20391533]; TRAP1 (BioGRID) [PMID 35271311]; TRIM25 (BioGRID) [PMID 29117863]; TRIM28 (IntAct) [PMID 28877994]; TRIM31 (BioGRID) [PMID 34650049]; TRIM55 (BioGRID) [PMID 22939629]; TRIM67 (BioGRID) [PMID 36215168]; TRIOBP (IntAct) [PMID 28877994]; TTN (IntAct/BioGRID) [PMID 23414517]; TUBA1B (IntAct/BioGRID) [PMID 28877994, 36147463]; TUBA1C (IntAct/BioGRID) [PMID 26496610]; TUBB4B (IntAct/BioGRID) [PMID 20360068]; TUFM (IntAct) [PMID 28877994]; TWF1 (IntAct) [PMID 28877994]; TWF2 (IntAct) [PMID 28877994].
PHGDH interacts with TYMS (BioGRID) [PMID 26344197]; U2AF1 (BioGRID) [PMID 22939629]; U2AF2 (BioGRID) [PMID 22939629]; UACA (IntAct) [PMID 28877994]; UBB (IntAct) [PMID 28877994]; UBC (BioGRID) [PMID 16196087]; UBE2L6 (BioGRID) [PMID 27684187]; UBE2M (BioGRID) [PMID 28581483]; UBE2N (BioGRID) [PMID 26344197]; UBE2NL (BioGRID) [PMID 26344197]; UBE2O (BioGRID) [PMID 36273042]; UBQLN2 (BioGRID) [PMID 30442662]; UBXN1 (IntAct) [PMID 28877994]; UFL1 (BioGRID) [PMID 32807901]; UNC45A (IntAct) [PMID 28877994]; UQCC3 (BioGRID) [PMID 22939629]; UQCRB (BioGRID) [PMID 35271311]; UQCRC1 (BioGRID) [PMID 35271311]; UQCRFS1 (BioGRID) [PMID 26344197, 35271311]; USP5 (IntAct) [PMID 28877994]; USP7 (IntAct/BioGRID) [PMID 26344197, 28877994]; UTP14A (BioGRID) [PMID 22939629]; VAPA (BioGRID) [PMID 26344197]; VASN (BioGRID) [PMID 22939629]; VCAM1 (IntAct) [PMID 22623428].
PHGDH interacts with VCL (IntAct) [PMID 28877994]; VCP (IntAct) [PMID 28877994]; VIL1 (IntAct) [PMID 28877994]; VIM (BioGRID) [PMID 36147463]; VIRMA (BioGRID) [PMID 29507755]; VPS26A (IntAct) [PMID 28877994]; VPS37B (IntAct) [PMID 28877994]; VTA1 (IntAct) [PMID 28877994]; VTN (BioGRID) [PMID 22939629]; WDR1 (IntAct) [PMID 28877994]; WDR18 (IntAct) [PMID 28877994]; WDR5 (IntAct/BioGRID) [PMID 28877994, 33022573]; WDR77 (IntAct) [PMID 28877994]; WDR82 (IntAct) [PMID 28877994]; WDTC1 (BioGRID) [PMID 33961781]; WWP2 (BioGRID) [PMID 31048545]; XPO1 (BioGRID) [PMID 26673895]; XRCC1 (IntAct) [PMID 28877994]; XRCC5 (IntAct) [PMID 28877994]; XRCC6 (IntAct) [PMID 28877994]; XRN1 (IntAct) [PMID 28877994]; XRN2 (IntAct) [PMID 28877994]; YAP1 (IntAct/BioGRID) [PMID 25796446, 27684187, 28877994, 30472188, 31501420]; YBX1 (IntAct) [PMID 28877994]; YES1 (IntAct) [PMID 28877994].
PHGDH interacts with YWHAE (IntAct) [PMID 28877994]; ZBED1 (IntAct) [PMID 28877994]; ZC3H18 (BioGRID) [PMID 29298432]; ZCCHC3 (IntAct) [PMID 28877994]; ZDHHC5 (IntAct) [PMID 31402609]; ZNF280C (BioGRID) [PMID 35271311]; ZNF598 (BioGRID) [PMID 28685749]; ZNF703 (IntAct) [PMID 28877994]; ZRANB1 (BioGRID) [PMID 35944360].